# 1-phosphatidyl-1D-myo-inositol 4,5-bisphosphate catabolic process

Organism: Rattus norvegicus
Source: Gene Ontology annotations
Aspect: biological process
Evidence codes: ISO sequence orthology; ISS sequence or structural similarity

The chemical reactions and pathways resulting in the breakdown of 1-phosphatidyl-1D-myo-inositol 4,5-bisphosphate.

Genes annotated directly (1):
- Synj1 (synaptojanin 1): involved in, ISS; ISO

Identifier: GO:1902634
Synonyms: 1-phosphatidyl-1D-myo-inositol 4,5-bisphosphate breakdown; 1-phosphatidyl-1D-myo-inositol 4,5-bisphosphate catabolism; 1-phosphatidyl-1D-myo-inositol 4,5-bisphosphate degradation
Parent terms: is a glycerophospholipid catabolic process; is a 1-phosphatidyl-1D-myo-inositol 4,5-bisphosphate metabolic process
